DGIdb Drug Targets 2026
Organism: Homo sapiens
Source: Harmonizome
Sets of proteins targeted by drugs by data aggregation

## DEFERIPRONE
Genes: GTF2E1, KDM4E, BAZ2B, KDM4A, EHMT2

## QUINOLINIC ACID
A pyridinedicarboxylic acid that is pyridine substituted by carboxy groups at positions 2 and 3. It is a metabolite of tryptophan. (Chemical Entities of Biological Interest Ontology, CHEBI_16675)
Genes: CBFB, RUNX1, KDM4E, BAZ2B, KDM4A, EHMT2

## AZD3199
Genes: ADRB2

## MN-246
Genes: ADRB3

## BUFURALOL
A benzofuran that has formula C16H23NO2. (Chemical Entities of Biological Interest Ontology, CHEBI_34593)
Genes: ADRB1

## SM-122
Genes: BIRC3, XIAP, BIRC2

## ATIPAMEZOLE
Genes: ADRA2B, ADRA2A, ADRA2C

## RILMENIDINE
Genes: NISCH, ADRA2C, CYP2D6, CYP3A4

## NABIXIMOLS
Genes: UGT2B7, FAAH, OPRM1, TRPV1, ABCB1

## SALVIANOLIC ACID B
Genes: NOS3, PIEZO1, KDM1A, ACE, PDGFRB

## LS-192629
Genes: OXTR, AVPR1A

## LIGRITINIB
Genes: AXL

## DAVP
Genes: AVPR2

## MALTOTRIOSE
A maltotriose trisaccharide in which the glucose residue at the reducing end is in the aldehydo open-chain form. (Chemical Entities of Biological Interest Ontology, CHEBI_61993)
Genes: AR

## BETAINE
Genes: BHMT, BHMT2, MMADHC, CBS, MTHFR

## EVINACUMAB
Genes: ANGPTL3, LDLR

## UNC8969
Genes: MERTK, TYRO3, AXL, FLT3

## IMARADENANT
Genes: ADORA2A, ADORA2B, ADORA1

## VALRUBICIN
Genes: TOP2A, AR

## SIAIS178
Genes: ABL1

## HALCINONIDE
Genes: NR3C1, NFE2L2, AR

## EMPAGLIFLOZIN
A C-glycosyl compound consisting of a beta-glucosyl residue having a (4-chloro-3-{4-[(3S)-tetrahydrofuran-3-yloxy]benzyl}phenyl group at the anomeric centre. A sodium-glucose co-transporter 2 inhibitor used as an adjunct to diet and exercise to improve glycemic control in adults with type 2 diabetes mellitus. (Chemical Entities of Biological Interest Ontology, CHEBI_82720)
Genes: ATP2A2, SLC5A2, SLC5A4, SLC5A1, BDNF

## BRECANAVIR
Genes: ABCB1

## LACTOFEN
Genes: PPARA, AR

## ROBINETIN
A flavone that has formula C15H10O7. (Chemical Entities of Biological Interest Ontology, CHEBI_8876)
Genes: RECQL, APEX1, POLK

## BAY-9835
Genes: ADAMTS7

## CGP37849
Genes: GRIN2D, GRIN2C, GRIN2A, GRIN2B

## MERADIMATE
Genes: GMNN, AR

## PF-06751979
Genes: BACE1

## WHILE OLIVETOL
Genes: NFE2L2, CYP3A4, AR

